negative regulation of response to cytokine stimulus
Xenopus tropicalis, Gene Ontology annotations

Any process that decreases the rate, frequency, or extent of a response to cytokine stimulus.

Identifier: GO:0060761
Parent terms: is a negative regulation of response to stimulus; is a regulation of response to cytokine stimulus
Regulates: negatively regulates response to cytokine
Child terms with annotated genes: negative regulation of cytokine-mediated signaling pathway (7); negative regulation of response to type II interferon (5)
Aspect: biological process
Evidence codes: IBA biological aspect of ancestor

Genes annotated directly (1):
- sh2b3 (SH2B adaptor protein 3): involved in, IBA

Further genes annotated to more specific terms (7):
LOC100485144 LOC101731378 LOC108648819 nlrc5 otud4 parp14 parp14.2
